# unc-30 (Homeobox domain-containing protein;Homeobox protein unc-30)

Organism: Caenorhabditis elegans
Source: UniBind robust binding sites
Method: ChIP-seq peaks with a well-placed motif match, within 500 bases of a transcription start site

Genes with a site, most supported first (1353):
Y74C9A.6, Y48G1C.12, W04C9.2, W04C9.6, pif-1, rec-1, cdk-14, Y95B8A.6, pde-6, C54G6.3, C54G6.6, npr-23, F47G6.t1, F47G6.6, mab-20, chaf-2, Y71G12B.30, nssp-1, fbp-1, F32B5.6, F32B5.7, F32B5.13, Y71F9AL.21, ric-19, pmlr-1,
tppp-1, unc-108, F55C7.2, gclm-1, akir-1, met-1, scpl-3, anc-1, T01A4.6, linc-91, pdxk-1, unc-38, pgal-1, W03G9.11, C46H11.1, C46H11.10, F55A12.13, tent-5, frm-4, C24A11.13, 21ur-13310, npp-7, unc-40, lin-35, vps-51,
gpaa-1, F33D11.13, ZK484.9, ZK484.10, C10G11.14, F37E3.4, F37E3.5, snt-4, K06A5.10, nmtn-1, ipgm-1, D2092.13, mctp-1, unc-37, gpc-2, F08B6.6, K02F2.5, K02F2.8, K02F2.11, unc-14, ttx-7, C15A11.10, T28F4.7, dap-1, C26C6.12,
H15M21.1, T25G3.3, F30F8.10, T22C1.1, T22C1.14, mir-8209, K04G2.14, T28B8.1, 21ur-11977, abts-1, F52B5.10, rskn-1, cle-1, unc-29, T08G11.8, nduf-7, slc-36.4, lim-9, mir-2, F16A11.5, F16A11.13, calm-1, stn-1, F30A10.16, lin-53,
nra-2, K02A11.6, K02A11.9, cox-5B, K10C3.8, K10C3.4, K10C3.9, K10C3.10, F10G8.10, ncs-2, F10G8.12, B0379.12, B0379.6, csnk-1, Y106G6E.7, wts-1, T20F10.2, Y106G6G.2, ears-1, ZC434.3, pab-1, rpl-30, tag-68, F37D6.7, F37D6.9,
R13H8.5, daf-16, Y37F4.7, Y37F4.11, Y37F4.12, R05D7.3, pri-2, W02D9.2, vps-25, tba-2, pde-1, T04D3.t3, T04D3.10, T04D3.5, T04D3.t2, W08E3.5, snr-2, W08E3.4, rpr-1, Y87G2A.1, Y87G2A.18, mir-1824, gpi-1, rpl-31, sac-2,
mir-2218.2, W04A8.6, ZC334.12, ZC334.17, pry-1, gopc-1, eat-18, Y105E8A.38, Y105E8A.46, exoc-8, Y105E8B.7, gpr-158, F32A7.9, kin-1, F33H2.3, rrn-2.1, rrn-3.1, gmeb-1, mir-8186.1, mir-8186.2, F48A11.4, K01A2.3, K01A2.10, lin-42, F47F6.13,
F47F6.15, alh-6, fcho-1, F56D12.t3, Y59C2A.3, F54A3.10, usp-39, T11F1.10, nhr-88, K08A2.12, K08A2.16, F02E11.7, ntl-2.1, F35D11.3, hmg-11, clec-140, C33F10.16, C33F10.21, C33F10.22, C33F10.23, C33F10.24, R05F9.15, C04G6.12, C34F11.12, dsh-1,
C34F11.16, C34F11.17, C54A12.6, drn-1, vhp-1, F08B1.8, F56D1.10, F12A10.11, F12A10.12, fzy-1, F12A10.8, sahd-1, C18A3.24, osta-2, rab-3, C18A3.16, C18A3.18, C18A3.20, K05F1.6, F10C1.t1, F10C1.16, linc-44, ehs-1, F59G1.12, C29H12.6,
C29H12.10, F57F10.2, bpl-1, F13H8.13, F13H8.14, glb-10, set-4, T25D10.4, atg-16.2, dgk-5, mpz-3, F18C5.t1, F18C5.13, icd-1, C56C10.14, C56C10.15, T19D12.6, gyf-1, rpy-1, T14B4.17, T14B4.18, snt-1, F31E8.9, nssp-19, unc-104,
D1022.15, sro-1, aka-1, ubc-6, D1022.16, D1022.9, R10H1.6, R10H1.7, ZK1290.5, ZK1290.22, F35D2.3, F35D2.11, F35D2.16, pde-4, lir-2, B0228.1, B0228.6, T09A5.18, mir-57, T09A5.17, T09A5.19, T01H3.7, C04H4.4, T05H10.1, acr-14,
T05C12.14, shw-1, F22B5.4, F22B5.11, F22B5.12, rabi-1, F07H5.3, F07H5.4, B0457.8, B0457.10, B0457.11, B0457.15, B0457.16, T21B10.8, jun-1, T24H10.11, nlp-78, C16D2.4, ZK1067.4, ZK1067.t1, ZK1067.10, aqp-2, C01G6.13, D2013.11, eat-3,
M176.13, tts-2, vha-9, mab-10, cap-2, gmps-1, R03D7.10, R03D7.11, R03D7.12, C09D8.7, F33A8.11, C09H10.14, F40F8.1, K07C10.t1, K07C10.5, pigm-1, B0491.6, clh-2, C05D12.7, aars-1, rga-1, slc-25A37, twk-5, B0334.12, F07A11.13,
F07A11.14, coa-7, ldh-1, F13D12.8, F13D12.11, F44E5.13, F44E5.16, W03C9.5, C44C11.t2, col-85, T21B4.t1, T21B4.18, T21B4.19, lips-15, sup-6, F58G1.11, F58G1.12, F18A11.5, F18A11.8, F18A11.10, btf-1, F08G2.10, F08G2.15, cup-14, ndub-8,
W02B8.11, W02B8.13, citk-1, Y39G8B.2, lem-2, agl-1, pfs-2, K04B12.2, K04B12.8, Y54E2A.10, attf-3, Y55B1BR.6, Y55B1AR.2, W02B3.3, W02B3.8, zip-2, K02F3.15, Y46E12A.11, clp-4, W04B5.8, Y54F10AL.1, apb-1, zmp-2, Y53G8AR.6, Y53G8AR.8,
K01A11.7, K01A11.8, K01A11.3, C32A3.6, R13G10.5, brc-1, C36E8.10, E03A3.11, xbp-1, srpr-1.2, srpr-1.1, atf-7, C07G2.4, F25F2.6, pan-1, T23F11.8, T23F11.9, acy-1, F17C8.10, nspd-9, C26E6.15, C27F2.13, F54D8.7, F48E8.8, C05D2.12,
C05D2.13, hpo-28, arf-1, ida-1, B0244.14, nop-1, nono-1, hmg-1.2, F47D12.7, F47D12.10, mdh-2, F20H11.4, rbf-1, kbp-1, cra-1, K04C2.t3, K04C2.10, F31E3.2, K04G7.1, syf-2, F56C9.10, lin-39, C07H6.12, C07H6.16, lpd-7,
rpl-9, R13A5.16, C18H2.7, ZK112.4, clp-1, npr-17, D2007.1, atg-13, C50C3.15, F10E9.16, F10E9.23, unc-116, sor-1, C04D8.4, 21ur-13651, F54F2.13, mir-90, unc-32, ZK637.19, R08D7.8, R107.2, saeg-2, K01B6.8, hlh-11, R10E12.3,
rgs-1, C05B5.13, ZK1128.10, unc-47, T20G5.16, cts-1, cnk-1, K10G9.2, unc-69, ostf-4, unc-49, rib-2, tbb-1, klp-7, K11D9.7, W05B2.8, spat-2, fbxa-128, Y47D3A.14, aakb-2, teg-1, mcm-10, T28D6.5, T28D6.t1, T28D6.t2,
T28D6.11, Y47D3B.25, Y47D3B.14, Y47D3B.18, bed-2, Y47D3B.24, Y41C4A.17, Y41C4A.24, ani-1, unc-25, frg-1, ZK1010.10, Y39E4B.6, aldo-1, T07A9.12, 21ur-12468, eri-1, Y55F3BR.15, Y55F3BR.18, C09E9.1, cmk-1, F55A8.3, mir-8189, Y69A2AR.t1, eel-1,
Y67D8C.14, Y67D8C.20, mca-3, Y67D8C.15, Y67D8C.16, W08E12.7, Y37E11AL.1, Y37E11AL.14, Y37E11AL.13, nape-2, 21ur-14903, nape-1, M02B7.2, algn-14, F28F9.9, W02C12.2, hlh-30, htz-1, wapl-1, M01H9.3, sar-1, F28E10.1, F28E10.14, K08F11.8, K08F11.6,
21ur-8233, 21ur-14838, 21ur-7167, C09B9.83, 21ur-5979, 21ur-8386, msp-55, 21ur-6379, C02B10.72, C02B10.3, 21ur-5430, 21ur-15344, 21ur-4351, 21ur-1305, 21ur-9241, 21ur-5240, 21ur-11669, 21ur-10111, 21ur-14481, 21ur-8002, 21ur-1156, 21ur-13699, 21ur-8682, 21ur-5966, 21ur-10398,
fkh-7, 21ur-7725, 21ur-3187, 21ur-8481, 21ur-10079, H35B03.2, lntl-1, 21ur-4276, 21ur-15098, 21ur-9278, C06E7.91, C06E7.2, 21ur-13128, C06E7.94, 21ur-15691, H32C10.95, 21ur-10426, 21ur-12990, 21ur-7043, 21ur-8671, 21ur-6343, 21ur-12800, 21ur-7289, kcc-2, 21ur-5295,
21ur-14004, 21ur-6956, 21ur-7012, F58F9.1, 21ur-7817, H34C03.18, 21ur-10091, 21ur-15238, 21ur-6808, H34C03.21, C17H12.32, C17H12.35, C17H12.10, C17H12.31, 21ur-14312, 21ur-8870, C05B10.15, C05B10.19, C05B10.21, tre-2, 21ur-13445, B0478.24, B0478.25, 21ur-12182, ZK381.36,
ZK381.50, ZK381.57, 21ur-10110, ZK381.45, ZK381.54, ZK381.59, ZK381.34, 21ur-15247, 21ur-7804, ZK381.40, F42C5.14, F42C5.16, Y40C5A.4, 21ur-13845, C48A7.14, C48A7.15, C48A7.5, C48A7.13, B0496.16, B0496.18, cla-1, F45E4.15, C08G9.1, C08G9.6, flp-13,
rsp-6, C33H5.13, unc-24, 21ur-11826, sax-7, C18F3.7, C07G1.13, pdtf-1, T26A8.4, F42A9.13, lin-49, linc-126, rpn-7, F49C12.9, idh-1, F38E11.10, F38E11.24, elt-1, ttr-39, gta-1, ptrg-1, K04D7.14, K04D7.16, egl-21, C02F4.10,
glb-19, allo-1, inpp-1, F13E9.11, ZK593.13, ZK593.14, lgg-2, Y69E1A.10, M7.15, R07H5.16, C10C6.12, H21P03.6, H21P03.7, gfl-1, M04B2.4, mep-1, M04B2.11, M04B2.12, M04B2.13, srgp-1, ZK792.10, K01A6.21, magi-1, K01A6.11, K01A6.16,
K01A6.17, T12A7.2, par-5, M117.3, M117.11, M117.12, F38H4.15, eri-12, 21ur-15547, F35G2.17, marb-1, F35G2.3, ppm-1.H, 21ur-13227, gex-3, F08G5.3, F08G5.t2, F08G5.t3, F08G5.15, F08G5.21, K08E7.t1, K08E7.11, K08E7.12, K08E7.13, txt-19,
mbk-2, unc-30, 21ur-14338, 21ur-6742, 21ur-11143, tlp-1, lin-66, 21ur-15088, 21ur-3485, 21ur-121, 21ur-657, 21ur-14364, 21ur-10020, 21ur-10002, 21ur-11396, 21ur-3964, 21ur-5122, 21ur-2026, 21ur-13273, 21ur-14867, 21ur-8917, Y64G10A.354, Y64G10A.356, 21ur-2819, 21ur-2744,
21ur-5076, 21ur-12603, 21ur-7281, 21ur-13636, 21ur-1982, 21ur-3019, 21ur-12198, 21ur-11713, 21ur-4553, 21ur-9514, 21ur-8995, 21ur-15269, F13G11.t1, 21ur-1880, 21ur-15674, 21ur-14944, 21ur-10270, 21ur-11392, 21ur-5888, F13G11.145, dmd-6, F13G11.144, 21ur-4094, 21ur-3468, 21ur-8862,
Y73F8A.5, 21ur-1254, 21ur-13484, 21ur-14477, 21ur-12294, 21ur-13683, 21ur-6939, 21ur-5770, Y105C5A.1268, Y105C5A.1272, 21ur-1867, 21ur-8767, 21ur-4223, 21ur-5765, 21ur-11299, 21ur-11922, 21ur-2294, 21ur-11427, 21ur-9696, 21ur-11368, 21ur-1888, 21ur-11671, 21ur-9052, 21ur-8056, 21ur-11545,
21ur-8609, snr-1, snx-13, 21ur-2910, 21ur-12651, F26D10.22, npr-26, 21ur-11014, C06A12.3, B0348.10, nhr-15, F48G7.4, nhr-190, trm-2A, C39F7.6, tank-1, unc-60, F53E2.2, hsp-16.2, hsp-16.41, T10B5.3, knl-3, T10B5.4, cct-7, T10B5.13,
Y32G9A.15, nhr-86, srh-271, pygl-1, nrsn-1, H10D18.1, Y45G5AM.9, unc-62, hsp-6, C37H5.5, C37H5.15, C37H5.16, C37H5.13, unc-46, Y49G5B.3, CD4.13, CD4.16, memb-2, T01C2.4, T01C2.5, F25B4.4, hmgs-1, F44E7.4, F44E7.17, F26F12.3,
F26F12.16, F26F12.8, F26F12.20, nssp-52, C10F3.16, C10F3.15, dhs-17, F29G9.15, seip-1, R01B10.7, crt-1, Y38A10A.8, Y38A10A.10, K08B12.7, mrck-1, F31F7.5, F31F7.6, F31F7.8, T28C12.8, unc-83, W01A11.12, T10H9.9, ZC404.1, unc-70, T19F4.4,
T19F4.8, K11C4.8, K11C4.14, nssp-53, F27B10.2, VC5.10, VC5.13, VC5.14, VC5.16, VC5.17, C13F10.1, F25E5.9, F25E5.16, Y97E10C.1, C37C3.9, anr-36, C37C3.16, C37C3.18, Y97E10AR.1, vars-1, snap-1, F20D6.8, lmd-3, K11D5.1, vps-60,
B0507.14, T27E4.7, T27E4.16, T27E4.19, inx-10, T18H9.10, nssp-60, F07C3.15, hum-2, rgef-1, K09G1.5, ZK287.1, drap-1, F40F9.14, F40F9.15, lsy-12, R07B5.10, R07B5.11, unc-41, C27H6.12, ruvb-1, tofu-1, T06E8.4, B0024.3, F25D1.10,
F25D1.11, F29F11.17, C05A2.4, T28B11.11, T28B11.24, plrg-1, C29A12.16, C29A12.20, C29A12.14, C29A12.12, C29A12.18, F32D8.15, F32D8.16, F32D8.17, F17C11.4, anr-43, pptr-2, C13G3.6, C13G3.8, T04C12.15, T04C12.21, T04C12.22, glb-3, lgc-49, K10D6.12,
T02E9.26, T02E9.29, T02E9.15, T02E9.19, K03B8.22, T26H10.5, T26H10.9, F57B7.9, C55A6.1, C55A6.10, F35B12.14, F35B12.16, F35B12.15, T27F2.5, T27F2.6, F46F3.16, F46F3.20, F46F3.21, W05E10.5, W05E10.11, R13H4.11, R31.7, mir-87, F10C2.11, C27A7.5,
ZK836.5, ZK836.9, ZK836.10, ZK836.11, ZK836.17, ZK836.14, ZK836.18, R04F11.7, R04F11.10, R04F11.23, R04F11.26, F28C1.14, F45D3.14, E02A10.10, E02A10.3, E02A10.7, ZC443.8, ZC443.4, R90.11, C34B4.2, C34B4.11, max-1, VB0365.1, VB0365.2, B0365.10,
C34D1.4, twk-43, Y2H9A.4, ppcd-1, F25H9.7, F58G11.11, spi-4, F53C11.5, aip-1, ddx-17, par-1, cept-2, kcnl-4, gar-3, ZC412.13, ZC412.15, C01G10.7, ahsa-1, linc-108, fbxa-152, str-12, fbxa-153, T20B3.14, efl-1, Y39B6A.t1,
Y39B6A.t2, Y39B6A.7, Y43F8B.2, Y43F8C.22, Y113G7A.19, K02E2.11, calf-1, B0250.15, Y44A6C.4, hif-1, tpan-1, sbt-1, unc-80, fbxa-222, dve-1, F13C5.1, F02G3.5, F02G3.8, ZC13.1, F55A4.11, F55A4.12, T21D9.2, T21D9.3, F53B1.2, F53B1.9,
F53B1.12, vha-15, AH9.4, fox-1, 21ur-14729, R04B3.6, rabr-1, syg-1, R11B5.7, R11B5.t2, F52H2.13, smvt-1, F52H2.t2, F52H2.10, nhr-40, immt-1, T14G11.6, unc-2, Y76F7A.4, ssr-2, vang-1, F53B3.10, F53B3.11, F53B3.12, Y41G9A.15,
pccb-1, mai-1, klp-4, F56E3.8, F40F4.7, ZK377.9, ZK377.10, ZK377.6, ZK377.11, C12D12.7, C12D12.9, C12D12.10, tag-52, C01C4.3, F35A5.8, F35A5.9, fkh-9, K03C7.13, ceh-18, 21ur-14152, T06F4.12, T06F4.13, T06F4.10, ZK470.4, ZK470.9,
ZK470.7, coel-1, C52B9.16, cest-26, F15A8.14, aps-2, dgk-2, pdi-2, C07A12.19, T13H2.6, C46C11.3, aman-1, F55D10.8, C39E6.12, F43C9.2, F43C9.7, F43C9.t1, F43C9.5, F39C12.8, K05B2.2, M03F4.12, M03F4.10, ZC449.4, C42D8.17, C31H2.6,
C31H2.10, H28G03.7, Y34B4A.7, ags-3, sto-2, F32A6.11, F32A6.13, F32A6.7, C25F6.27, set-20, E03E2.t1, C41G11.8, C41G11.19, C54H2.10, C54H2.11, F46G11.t1, F46G11.t2, F46G11.11, F46G11.14, F13D11.7, F13D11.9, F13D11.13, F13D11.22, F13D11.20, hbl-1,
F13D11.8, puf-9, W06B11.7, W06B11.9, ctbp-1, 21ur-15624, F49E10.20, klp-13, pak-1, gln-1, C45B2.11, C45B2.17, Y72A10A.1, T13C5.6, C14F11.14, C15B12.13, C15B12.15, T28B4.t1, T28B4.14, F38B6.13, K11G12.6, rig-3, C53B7.10, C53B7.11, C16E9.15,
C16E9.8, F43E12.2, F43E12.3, ZK867.17, ZK867.19, syd-9, ZK867.8, ZK867.9, ZK867.14, ZK867.16, ZK867.4, F46H5.5, F46H5.2, unc-10, 21ur-14279, mek-1, K08A8.4, K08A8.8, unc-18, clik-2, K09F5.12, eef-1A.2, R03G5.8, C39D10.13, C39D10.15,
21ur-13424, F45E1.11, unk-1, C34D10.3, C17H11.8, F13B9.10, tbc-18, F41D9.8, F41D9.11, F41D9.9, F41D9.7, F41D9.14, sdha-1, D2021.5, D2021.6, dhhc-14, chup-1, R04E5.7, R04E5.t6, C28G1.2, sec-15, C28G1.t1, C28G1.8, C28G1.9, C48C5.4,
C48C5.5, C48C5.9, gly-13, pkc-2, F49E2.5, T14B1.1, C43C3.8, F15G9.5, tsp-21, C17G1.9, C17G1.11, grk-1, F19C6.9, F19C6.11, T06H11.19, T06H11.8, erd-2.1, zipt-13, Y49A10A.2, rme-4, ZC504.9, ZC504.12, syd-2, F59F5.9, M79.11,
M79.14, daf-12, W02H3.t1, C05C9.13, C05C9.14, C05C9.10, C03A3.4, C03A3.2, snrp-40.1, F08G12.3, ttyh-1, F42E11.6, T25C12.10, T25C12.6, lin-14, C35C5.14, C35C5.10, C35C5.13, C35C5.20, H05G16.2, Y71H9A.7, Y71H9A.8, noca-2, C40H5.10, taf-7.1,
W03G11.4, W03G11.15, W03G11.17, W03G11.19, W03G11.13, W03G11.14, cab-1, C23H4.10, C23H4.11, E01G6.11, F19H6.8, F17E5.2, lin-2, tsct-1, T24D5.9, C02B4.6, C02B4.9, C52G5.8, ppk-3, C53C7.t1, C53C7.t2, mob-2, F09D5.8, nhr-32, C49F8.6,
C49F8.12, C49F8.13, C29F7.t2, rte-5, F02D10.t2, F02D10.11, F15A2.10, F15A2.12, pab-2, glb-20, R01E6.15, bra-1, C40C9.16, nkb-3, twk-23, F19D8.5, K02B9.6, K02B9.9, F48F7.6, C04C11.6, C04C11.9, C33G3.t2, C33G3.12, sym-4, H01A20.4,
F54E4.11, F54E4.14, F54E4.3, F54E4.5, F54E4.8, F54E4.6, F54E4.10, F33C8.9, let-7, C05G5.8, wshc-2, atf-4, T04C10.11, T04C10.7, T04C10.8, T04C10.9, C18B12.12, dhhc-1, unc-7, ocr-3, T10B10.11, T10B10.12, F46F2.12, ser-2, Y15E3A.8,
Y15E3A.13, F47C8.3, C02C6.10, K09E9.9, K09E9.8, K09E9.10, F59D12.11, F59D12.9, acl-1, C09G1.6, B0395.3, ndrr-2, F23A7.t1, F52E10.4, twf-2, F38E9.8, 21ur-12252, lgc-53, aak-2, mbl-1, C08A9.2, mdt-1.2, fubl-3, slc-17.1, ZK54.3,
nhr-1, F31A3.6, F31A3.7
